cholecystolithiasis
Caenorhabditis elegans, Alliance of Genome Resources disease annotations

Presence or formation of GALLSTONES in the GALLBLADDER.

Identifier: DOID:11151
Parent terms: is a cholelithiasis
Child terms with annotated genes: Gallstones (11)
Evidence codes: IEA electronic annotation

Associated genes (9):
- C03H5.4 (Phospholipase A2): implicated via orthology, IEA based on PLA2G2A (Hsa)
- ugt-37 (glucuronosyltransferase): implicated via orthology, IEA based on UGT1A1 (Hsa)
- ugt-39 (glucuronosyltransferase): implicated via orthology, IEA based on UGT1A1 (Hsa)
- ugt-40 (glucuronosyltransferase): implicated via orthology, IEA based on UGT1A1 (Hsa)
- ugt-41 (glucuronosyltransferase): implicated via orthology, IEA based on UGT1A1 (Hsa)
- ugt-42 (glucuronosyltransferase): implicated via orthology, IEA based on UGT1A1 (Hsa)
- ugt-52 (glucuronosyltransferase): implicated via orthology, IEA based on UGT1A1 (Hsa)
- ugt-61 (UDP-glucuronosyltransferase): implicated via orthology, IEA based on UGT1A1 (Hsa)
- ugt-62 (UDP-glucuronosyltransferase): implicated via orthology, IEA based on UGT1A1 (Hsa)

Further genes annotated to more specific terms (11):
pgp-7, pgp-2, pgp-1, pgp-5, pgp-14, pgp-6, pgp-4, pgp-12, pgp-8, pgp-9, pgp-3
